Organism: Homo sapiens
Source: Rat Genome Database disease ontology annotations
Evidence codes: EXP inferred from experiment; IAGP association of genotype and phenotype

Genes annotated directly (16):
- MECP2 (methyl-CpG binding protein 2): IAGP from ClinVar PMID:11007980
- NF1 (neurofibromin 1): IAGP from ClinVar PMID:10712197
- SLC5A2 (solute carrier family 5 member 2): IAGP from ClinVar PMID:14569097
- KIF4A (kinesin family member 4A): IAGP from ClinVar PMID:25741868
- IL1RAPL1 (interleukin 1 receptor accessory protein like 1): IAGP from ClinVar PMID:25741868
- NRXN1 (neurexin 1): IAGP from ClinVar
- ARID1B (AT-rich interaction domain 1B): IAGP from ClinVar PMID:17576681
- AR (androgen receptor): IAGP from ClinVar PMID:10359561
- TRIP12 (thyroid hormone receptor interactor 12): IAGP from ClinVar
- PAX3 (paired box 3): IAGP from ClinVar PMID:1347148
- CAMK2B (calcium/calmodulin dependent protein kinase II beta): IAGP from ClinVar
- EIF2S3 (eukaryotic translation initiation factor 2 subunit gamma): IAGP from ClinVar PMID:25741868
- FMR1 (fragile X messenger ribonucleoprotein 1): IAGP from ClinVar PMID:25741868
- SH3BP2 (SH3 domain binding protein 2): IAGP from ClinVar PMID:28492532
- RYR1 (ryanodine receptor 1): IAGP from ClinVar PMID:10051009
- PRL (prolactin): EXP from CTD PMID:7878608

Further genes annotated to more specific terms (7):
CYP19A1, HDAC8, HSD17B4, PIRC66, HSD17B3, LAS1L, GLB1

Disease: gynecomastia
A disorder of sexual development that is characterized by enlargement or swelling of male breast tissue resulting from elevated male estrogen levels or imbalanced estrogen and testosterone levels.
Identifier: DOID:12698
Synonyms: Adolescent Gynecomastia; Male Breast Enlargement
Parent terms: is a disorder of sexual development; is a breast disease
Child terms with annotated genes: Wilson-Turner syndrome (2); aromatase excess syndrome (3); 17-beta hydroxysteroid dehydrogenase 3 deficiency (3)
